Therapeutic Target Database, clinical trial target

Drugs by highest clinical status
Phase 1: RG6344

Function: Protein kinase involved in the transduction of mitogenic signals from the cell membrane to the nucleus (Probable). Phosphorylates MAP2K1, and thereby activates the MAP kinase signal transduction pathway (PubMed:21441910, PubMed:29433126). Phosphorylates PFKFB2 (PubMed:36402789). May play a role in the postsynaptic responses of hippocampal neurons (PubMed:1508179). {ECO:0000269|PubMed:1508179, ECO:0000269|PubMed:21441910, ECO:0000269|PubMed:29433126, ECO:0000269|PubMed:36402789, ECO:0000305}.
EC number: EC 2.7.11.1
Class: Kinase
Synonyms: Proto-oncogene B-Raf; p94; v-Raf murine sarcoma viral oncogene homolog B1
Gene: BRAF
Target: BRAF V600E mutant (BRAF V600E)
